Organism: Homo sapiens
Source: Enrichr library Elsevier Pathway Collection
Set type: genes taking part in a curated pathway
Resource: http://www.transgene.ru/disease-pathways/

Genes (25):
TNF, PYCARD, IL33, MAP3K7, IKBKB, CHUK, IL18, MEFV, TIRAP, IRAK1, TLR4, CTSB, IL1B, IRAK4, IKBKG, TXNIP, IL6, NLRP3, P2RX7, MYD88, NFKBIA, CASP1, TRAF6, TICAM1, TICAM2

Gene list: Familial Mediterranean Fever
